# pentose-phosphate shunt, non-oxidative branch

Organism: Candida dubliniensis CD36
Source: Gene Ontology annotations
Aspect: biological process
Evidence codes: IEA electronic annotation

The branch of the pentose-phosphate shunt which does not involve oxidation reactions. It comprises a series of sugar phosphate interconversions, starting with ribulose 5-P and producing fructose 6-P and glyceraldehyde 3-P.

Genes annotated directly (1):
- RKI1 (ribose-5-phosphate isomerase): acts upstream of or within, IEA

Identifier: GO:0009052
Synonyms: pentose phosphate pathway, non-oxidative branch; pentose phosphate shunt, non-oxidative branch; pentose-phosphate pathway, non-oxidative branch
Parent terms: is a generation of precursor metabolites and energy; is a glyceraldehyde-3-phosphate metabolic process; part of pentose-phosphate shunt
